Organism: Homo sapiens
Source: singleCellBase
Tissue: Brain

Markers, PMID 31901251 (1):
CD109

Cell type: Perivascular cells, Brain
Papers: Outer Radial Glia-Like Cancer Stem Cells Contribute to Heterogeneity of Glioblastoma
